Angioendotheliomatosis
Homo sapiens, DisGeNET, all sources

UMLS: C0334660
Class: Neoplastic Process

Score 0.3 or more (2):
BCL6, BCL2

Score below 0.1, mostly text-mined (17):
TNFRSF8 SMUG1 CD274 ACP3 ALK MS4A1 CRP CSF2 CSF3 IGH IRF4 LAMC2 KMT2A MME PRTN3 KRT20 PWWP3A
